Organism: Homo sapiens
Source: Enrichr library Virus-Host PPI P-HIPSTer 2020
Set type: human proteins that interact, or are predicted to interact, with a virus or viral protein
Resource: http://phipster.org/

Genes (32):
- APP (amyloid beta precursor protein)
- SRC (SRC proto-oncogene, non-receptor tyrosine kinase)
- YWHAQ (tyrosine 3-monooxygenase/tryptophan 5-monooxygenase activation protein theta)
- YWHAG (tyrosine 3-monooxygenase/tryptophan 5-monooxygenase activation protein gamma)
- RAD23B (RAD23 nucleotide excision repair protein B)
- FN1 (fibronectin 1)
- RB1 (RB transcriptional corepressor 1)
- SFN (stratifin)
- STAT1 (signal transducer and activator of transcription 1)
- TK1 (thymidine kinase 1)
- TP53 (tumor protein p53)
- SUMO1 (small ubiquitin like modifier 1)
- MDM2 (MDM2 proto-oncogene)
- YWHAH (tyrosine 3-monooxygenase/tryptophan 5-monooxygenase activation protein eta)
- ATM (ATM serine/threonine kinase)
- YWHAB (tyrosine 3-monooxygenase/tryptophan 5-monooxygenase activation protein beta)
- VCAM1 (vascular cell adhesion molecule 1)
- TERF1 (telomeric repeat binding factor 1)
- ELAVL1 (ELAV like RNA binding protein 1)
- TERF2 (telomeric repeat binding factor 2)
- NPM1 (nucleophosmin 1)
- YWHAZ (tyrosine 3-monooxygenase/tryptophan 5-monooxygenase activation protein zeta)
- STAT3 (signal transducer and activator of transcription 3)
- TAP2 (transporter 2, ATP binding cassette subfamily B member)
- TARS1 (threonyl-tRNA synthetase 1)
- GRB2 (growth factor receptor bound protein 2)
- TRIM28 (tripartite motif containing 28)
- YWHAE (tyrosine 3-monooxygenase/tryptophan 5-monooxygenase activation protein epsilon)
- BRCA1 (BRCA1 DNA repair associated)
- RBL2 (RB transcriptional corepressor like 2)
- RBL1 (RB transcriptional corepressor like 1)
- VCP (valosin containing protein)

Set: Human papillomavirus type 124 replication protein E1 (gene: E1)
